gala-series glycosphingolipids biosynthesis
Homo sapiens, Biocyc, Enrichment Map gene sets

Identifier: PWY-7840

Genes (3):
- ST3GAL5 (ST3 beta-galactoside alpha-2,3-sialyltransferase 5)
- UGT8 (UDP glycosyltransferase 8)
- GAL3ST1 (galactose-3-O-sulfotransferase 1)
